Organism: Escherichia coli K-12
Source: Gene Ontology annotations
Aspect: molecular function
Evidence codes: IEA electronic annotation

Genes annotated directly (2):
- recC (exodeoxyribonuclease V subunit RecC): enables, IEA
- ygdG (flap endonuclease): enables, IEA

Further genes annotated to more specific terms (160):
alkA alkB cas1 cas3 cho dam dbpA dcm dinB dinG dnaB dnaE dnaN dnaQ DnaX-tau endA fimB fimE ftsK gyrA gyrB helD holA holB holC
holD holE hsdM hsdR insB1 insB2 insB3 insB4 insB5 insB6 insC1 insC2 insC3 insC4 insC5 insC6 insE1 insE2 insE3 insE4 insE5 insG insH1 insH10 insH11
insH2 insH21 insH3 insH4 insH5 insH6 insH7 insH8 insH9 insI1 insI2 insI3 insL1 insL2 insL3 intA intD intE intF intR intS intZ lhr ligA ligB
McrB-S mcrC mfd mrr mug mutH mutL mutM mutS mutY nei nfi nfo nth orn parC parE phr pinE pinQ pinR polA polB priA radA
ralR rapA rarA rayT recA recB recD recE recG recJ recQ rep rnm rnt rpnA rpnB rpnC rpnE rpoH rpsP rtcB rusA ruvA ruvB ruvC
sbcB sbcC sbcD smf smrA tag tatD topA topB umuC umuD ung uvrA uvrB uvrC uvrD vsr xerC xerD xseA xseB xthA yagL ybcK ybfD
ycaQ ycfH ydcC yfdM yhbQ yhdJ yhhI yoaA yqgF yrdD

GO term: catalytic activity, acting on DNA
Catalytic activity that acts to modify DNA.
Identifier: GO:0140097
Parent terms: is a catalytic activity, acting on a nucleic acid
Child terms with annotated genes: DNA strand exchange activity (6); DNA ligase activity (3); DNA photolyase activity (1); DNA topoisomerase activity (7); DNA nuclease activity (49); transposase activity (40); ATP-dependent activity, acting on DNA (35); integrase activity (12); DNA-methyltransferase activity (5); DNA N-glycosylase activity (10); DNA polymerase activity (13); DNA demethylase activity (1); 5'-deoxyribose-5-phosphate lyase activity (1); DNA/DNA annealing activity (1)
